ICD10:G601
Homo sapiens, DISEASES (Jensen lab), knowledge channel; confidence from 1 to 5

Genes annotated directly (2):
- PEX7 (peroxisomal biogenesis factor 7): confidence 5, MedlinePlus
- PHYH (phytanoyl-CoA 2-hydroxylase): confidence 5, MedlinePlus
